# internal protein amino acid acetylation (GO:0006475)

Organism: Mus musculus
Source: miEAA, GO Annotations indirect mature

microRNAs (8):
- mmu-miR-132-3p
- mmu-miR-17-5p
- mmu-miR-20a-5p
- mmu-miR-26a-5p
- mmu-miR-344d-3p
- mmu-miR-344e-3p
- mmu-miR-410-3p
- mmu-miR-590-3p
